Gene set: tox4
Species: Homo sapiens
Database: Harmonizome dataset GeneRIF Biological Term Annotations
Description: TOX high mobility group box family member 4.  (NCBI Entrez Gene Database, 9878)
Set type: biological term
Association: gene-biological term associations from literature-supported statements describing functions of genes
Measurement: association by literature curation

Genes (8):
- TOX3 (TOX high mobility group box family member 3)
- TOX (thymocyte selection associated high mobility group box)
- PPP1CB (protein phosphatase 1 catalytic subunit beta)
- WDR82 (WD repeat domain 82)
- PPP1R10 (protein phosphatase 1 regulatory subunit 10)
- PPP1CC (protein phosphatase 1 catalytic subunit gamma)
- PPP1CA (protein phosphatase 1 catalytic subunit alpha)
- TOX4 (TOX high mobility group box family member 4)
